Organism: Homo sapiens
Source: miEAA, miRTarBase mature

microRNAs (2):
hsa-miR-33a-5p hsa-miR-15b-5p

microRNA set: FBXO30
